Organism: Homo sapiens
Source: Enrichr library Jensen TISSUES
Set type: genes or proteins expressed in a tissue or cell type
Resource: http://tissues.jensenlab.org/

Genes (17):
- MFF (mitochondrial fission factor)
- NOTCH2 (notch receptor 2)
- ASRGL1 (asparaginase and isoaspartyl peptidase 1)
- HOXD12 (homeobox D12)
- BHLHA9 (basic helix-loop-helix family member a9)
- EXT2 (exostosin glycosyltransferase 2)
- LNPK (lunapark, ER junction formation factor)
- CFL1 (cofilin 1)
- MIPOL1 (mirror-image polydactyly 1)
- SHOX (SHOX homeobox)
- IFITM5 (interferon induced transmembrane protein 5)
- CTXN1 (cortexin 1)
- SCAND1 (SCAN domain containing 1)
- HOXC11 (homeobox C11)
- HOXD11 (homeobox D11)
- EXT1 (exostosin glycosyltransferase 1)
- TLX1 (T cell leukemia homeobox 1)

Gene list: Fibula
